# Pluripotent stem cell, Ovarian cortex

Organism: Homo sapiens
Source: CellMarker 2.0
Tissue: Ovarian cortex
Condition: normal

Marker genes (5):
- FUT4 (fucosyltransferase 4): reported as SSEA-1; experiment (PMID 29078734)
- NANOG (Nanog homeobox): experiment (PMID 29078734)
- POU5F1 (POU class 5 homeobox 1): reported as OCT4; experiment (PMID 29078734)
- SOX2 (SRY-box transcription factor 2): experiment (PMID 29078734)
- SSEA-4: experiment (PMID 29078734)

Cell Ontology: CL:0002248
Papers: Ovarian Cancer Stem Cells: Unraveling a Germline Connection. Stem cells and development 2017 (PMID 29078734)
